hepatoerythropoietic porphyria
Homo sapiens, Alliance of Genome Resources disease annotations

An autosomal recessive cutaneous porphyria that is due to a deficiency of UROPORPHYRINOGEN DECARBOXYLASE in both the LIVER and the BONE MARROW. Similar to PORPHYRIA CUTANEA TARDA, this disorder is caused by defects in the fifth enzyme in the 8-enzyme biosynthetic pathway of HEME, but is a homozygous enzyme deficiency with less than 10% of the normal enzyme activity. Cutaneous lesions are severe and mutilating.

Identifier: DOID:5230
Synonyms: erythrohepatic porphyria; erythrohepatic porphyrias; hepatoerythropoietic porphyrias
Parent terms: is a acute porphyria; is a Hepatic Porphyrias
Evidence codes: IEA electronic annotation

Associated genes (1):
- UROD (uroporphyrinogen decarboxylase): implicated via orthology, IEA based on urod (Dre)
